# mir-124

Organism: Sus scrofa
Source: miEAA, miRBase Family precursor

microRNAs (2):
ssc-mir-124a-1 ssc-mir-124a-2
